Transcription factor: YBX2 (Y-box binding protein 2)
Species: Homo sapiens
Database: ChEA3 tissue library, hematopoietic
Content: genes co-expressed with the factor in samples of this tissue

Co-expressed genes (300):
LAMB3 C1orf116 PKP1 KRT14 KRT5 KRT6A GJB3 ITGB4 KRT6B KRT7 S100A14 KRT17 TRIM29 SAA1 PTHLH SERPINB5 LAMC2 SFN FGFBP1 LCE3D TNS4 KRT19 SLC8A2 S100A2 COL17A1
NLRP3P1 ADGRF4 SERPINB3 SAA2-SAA4 ITGB6 LAMA3 AC234582.1 CKMT1A DDR1 PCDH1 CLDN1 EGFR CKMT1B CBLC DNAJA4 NECTIN1 RSPO4 FAT2 ALDH1A3 SNAI2 FABP9 DSP S100A7 SPRR1B SH2D5
RAB25 TFAP2A PERP CDH1 TFDP1 KLF5 SLC7A5 IL1A ANLN RNF169 EPHA2 BNC1 DLGAP5 TLCD4 C1QL1 TACSTD2 CH507-42P11.2 AC005262.4 ANXA8 PLEK2 GJB5 UBXN10 SACK1H PLCH2 IRF6
KRT6C CNOT12 GRB7 ADD2 ABCB10 HMMR SDC4 SEMA3F ANXA8L1 F3 NKX2-8 OSBPL9P1 KIF20A A4GALT RACGAP1 SOX15 PMEPA1 EPOR MET AHSP SLC6A8 GYPA C19orf33 TPX2 RHCE
OBI1 MIMS2 IGFL1 ARHGAP23 SRXN1 COL4A6 GJB2 FHOD3 FECH MST1R RP11-79D8.2 TENT5B SOFU1 EIF2AK1 CA1 BCL9L CDS1 ARHGEF16 TSPAN17 SLC7A1 FBXO7 SEC14L2 RNF182 SDC1 TUBB2A
TRIM10 NIPAL4 TMEM63B FBXO2 TGM1 CDH3 PERM1 TOP1 SLC22A23 RANBP10 TUBA1C KLK14 PLA2G2F ABCB6 LCE3E MKI67 METAP2 XK DDI2 STRADB TGFA CDC27 KCNS1 EPB42 LAMA5
VN1R42P ITGA6 CPOX SPTA1 HEMGN ARHGEF34P ANK1 SLC2A1 DEK CD46P1 SLC4A1 JAZF1 FHDC1 RP11-956A19.1 PAQR9 SACK1B TNS1 CDC20 PIGQ KLF1 TRAK2 ITGA3 CEP170B MBOAT2 ZBTB45P2
CTSE YPEL4 PTPRF MINPP1 EPB41 PUF60 CMAS SLC30A1 PKLR TMOD1 LAD1 KEL CLDN7 SBSN SCNN1A CCNB1IP1P1 DAB2IP RFESD HBD ACHE RHOD GYPC SLC25A37 DMTN NCEH1
WNK1 YBX1 HNRNPAB DAG1 EBF3 GLRX5 CLCN4 IFNK ERRFI1 MXI1 HMBS RP11-456N14.6 C6orf89 NEK2P4 KRT16P5 RHAG CDKN2A PRDX2 BAG3 CAST SPRR3 CCNA2 HDGF PIK3R2 FZD5
HASPIN RRM2 CCNB1 ALAD MRGPRE ESPN CTC-338M12.13 SELENBP1 TRIM58 MFSD2B ODC1 SOX6 OGFOD2 SUPT4H1P1 TUBB4B UCN2 H4C5 HBB TTK OR10Z1 MGAT3 TFRC CDK1 SERBP1 SNCA
SERPINH1P1 RP11-277J24.1 SACK1D MIX23P3 RP11-372E1.7 TOP2A NAGS HK1 RAB6B ALAS2 GMPR SHISA7 AP2B1 CALML3 ANKRD61 ELMO3 ITPR3 FAM13C ATP5IF1 FOXD4L1 NUDT4 LGALS7 CCNE1 ARHGEF37 RAB3IL1
NAA50 PRC1 AHNAK2 DYRK3 PRKAR2B GCK IRX2 PPL SLC6A9 SLC71A2 PAX9 CAMSAP2 GPT NEK2 SMC2 CRYBB3 OSBP2 EIF4G1 SPRR1A POMGNT2 RP11-757F18.3 TSPAN5 MICAL2 KAT2B ERMAP
